protein tetramerization
Homo sapiens, Gene Ontology annotations

The formation of a protein tetramer, a macromolecular structure consisting of four noncovalently associated identical or nonidentical subunits.

Identifier: GO:0051262
Synonyms: protein tetramer assembly; protein tetramer biosynthesis; protein tetramer biosynthetic process; protein tetramer formation
Parent terms: is a protein complex oligomerization
Child terms with annotated genes: protein homotetramerization (69); protein heterotetramerization (16)
Aspect: biological process
Evidence codes: IDA direct assay; IEA electronic annotation; IMP mutant phenotype; IPI physical interaction; ISS sequence or structural similarity

Genes annotated directly (19):
- APP (amyloid beta precursor protein): involved in, IMP (occurs in brain; has input APP; has output ComplexPortal:CPX-1120; has output ComplexPortal:CPX-1062) PMID:19660551; IPI with APP (occurs in brain; has input APP; has output ComplexPortal:CPX-1120; has output ComplexPortal:CPX-1062) PMID:19660551
- CPSF6 (cleavage and polyadenylation specific factor 6): involved in, IDA PMID:20695905
- CPSF7 (cleavage and polyadenylation specific factor 7): involved in, IDA PMID:20695905
- CUTC (cutC copper transporter): involved in, IPI with CUTC PMID:19878721
- FKRP (fukutin related protein): involved in, IDA PMID:31949166
- HLA-DRB1 (major histocompatibility complex, class II, DR beta 1): involved in, IDA PMID:20543955
- HOMER1 (homer scaffold protein 1): involved in, ISS
- KCNC1 (potassium voltage-gated channel subfamily C member 1): involved in, IDA PMID:23734863
- KCNC3 (potassium voltage-gated channel subfamily C member 3): involved in, IDA PMID:23734863
- KCND3 (potassium voltage-gated channel subfamily D member 3): involved in, IDA PMID:14980207
- MAVS (mitochondrial antiviral signaling protein): acts upstream of or within, IPI with MAVS PMID:31390091
- MS4A1 (membrane spanning 4-domains A1): involved in, IDA PMID:18474602; IDA PMID:7684739
- NUDT21 (nudix hydrolase 21): involved in, IDA PMID:21295486
- OXA1L (OXA1L mitochondrial inner membrane insertase): involved in, IDA PMID:20601428; IDA PMID:20739282
- PEX5 (peroxisomal biogenesis factor 5): involved in, IDA PMID:12456682
- PKD2 (polycystin 2, transient receptor potential cation channel): involved in, IDA PMID:29899465
- SHMT2 (serine hydroxymethyltransferase 2): involved in, IDA PMID:25619277
- SNCA (synuclein alpha): involved in, IDA PMID:21841800
- SNUPN (snurportin 1): involved in, IMP PMID:38413582

Genes annotated directly: involved in, IEA (10):
PKD2L1 STK3 STK4 TP53 TP63 TP73 TRPM1 TRPM3 TRPM6 TRPM7

Further genes annotated to more specific terms (74):
- ACACA (acetyl-CoA carboxylase alpha)
- ACACB (acetyl-CoA carboxylase beta)
- ACOT13 (acyl-CoA thioesterase 13)
- ALDH1A2 (aldehyde dehydrogenase 1 family member A2)
- ALDH1A3 (aldehyde dehydrogenase 1 family member A3)
- ALDH9A1 (aldehyde dehydrogenase 9 family member A1)
- ALDOA (aldolase, fructose-bisphosphate A)
- APIP (APAF1 interacting protein)
- APPL2 (adaptor protein, phosphotyrosine interacting with PH domain and leucine zipper 2)
- AQP10 (aquaporin 10)
- AQP2 (aquaporin 2)
- AQP4 (aquaporin 4)
- AQP5 (aquaporin 5)
- B2M (beta-2-microglobulin)
- CBR4 (carbonyl reductase 4)
- CBY1 (chibby 1, beta catenin antagonist)
- CRTC1 (CREB regulated transcription coactivator 1)
- CRTC2 (CREB regulated transcription coactivator 2)
- CRTC3 (CREB regulated transcription coactivator 3)
- CRYZ (crystallin zeta)
- CTH (cystathionine gamma-lyase)
- DEFA5 (defensin alpha 5)
- DNM1 (dynamin 1)
- EVL (Enah/Vasp-like)
- FARSA (phenylalanyl-tRNA synthetase subunit alpha)
- FARSB (phenylalanyl-tRNA synthetase subunit beta)
- GBP5 (guanylate binding protein 5)
- GLS (glutaminase)
- GNMT (glycine N-methyltransferase)
- GOLGA2 (golgin A2)
- GRIA3 (glutamate ionotropic receptor AMPA type subunit 3)
- GRIN1 (glutamate ionotropic receptor NMDA type subunit 1)
- GRIN2B (glutamate ionotropic receptor NMDA type subunit 2B)
- HCN1 (hyperpolarization activated cyclic nucleotide gated potassium channel 1)
- HPRT1 (hypoxanthine phosphoribosyltransferase 1)
- HSD17B10 (hydroxysteroid 17-beta dehydrogenase 10)
- HSD17B8 (hydroxysteroid 17-beta dehydrogenase 8)
- ICAM5 (intercellular adhesion molecule 5)
- ITPR1 (inositol 1,4,5-trisphosphate receptor type 1)
- ITPR3 (inositol 1,4,5-trisphosphate receptor type 3)
- KCNJ12 (potassium inwardly rectifying channel subfamily J member 12)
- KCNJ2 (potassium inwardly rectifying channel subfamily J member 2)
- KCNN4 (potassium calcium-activated channel subfamily N member 4)
- KCNT1 (potassium sodium-activated channel subfamily T member 1)
- KIF25 (kinesin family member 25)
- KRT1 (keratin 1)
- KRT10 (keratin 10)
- MAT1A (methionine adenosyltransferase 1A)
- MCOLN1 (mucolipin TRP cation channel 1)
- ME1 (malic enzyme 1)
- OSBPL2 (oxysterol binding protein like 2)
- PALB2 (partner and localizer of BRCA2)
- PKD1 (polycystin 1, transient receptor potential channel interacting)
- RRM1 (ribonucleotide reductase catalytic subunit M1)
- RRM2 (ribonucleotide reductase regulatory subunit M2)
- RYR1 (ryanodine receptor 1)
- RYR3 (ryanodine receptor 3)
- SAMHD1 (SAM and HD domain containing deoxynucleoside triphosphate triphosphohydrolase 1)
- SHMT1 (serine hydroxymethyltransferase 1)
- SOD2 (superoxide dismutase 2)
- SSBP1 (single stranded DNA binding protein 1)
- SYCP1 (synaptonemal complex protein 1)
- TDO2 (tryptophan 2,3-dioxygenase)
- THG1L (tRNA-histidine guanylyltransferase 1 like)
- TK1 (thymidine kinase 1)
- TRPA1 (transient receptor potential cation channel subfamily A member 1)
- TRPM2 (transient receptor potential cation channel subfamily M member 2)
- TRPM4 (transient receptor potential cation channel subfamily M member 4)
- TRPV1 (transient receptor potential cation channel subfamily V member 1)
- TRPV5 (transient receptor potential cation channel subfamily V member 5)
- UBB (ubiquitin B)
- UPB1 (beta-ureidopropionase 1)
- USP16 (ubiquitin specific peptidase 16)
- VASP (vasodilator stimulated phosphoprotein)
